# heterochromatin formation

Organism: Caenorhabditis elegans
Source: Gene Ontology annotations
Aspect: biological process
Evidence codes: IBA biological aspect of ancestor; IEA electronic annotation; IGI genetic interaction; IMP mutant phenotype

An epigenetic gene silencing mechanism in which chromatin is compacted into heterochromatin, resulting in a chromatin conformation refractory to transcription. This process starts with heterochromatin nucleation, its spreading, and ends with heterochromatin boundary formation.

Genes annotated directly (4):
- hpl-2 (Chromobox protein homolog hpl-2): involved in, IGI with his-24 PMID:23028351
- mes-4 (Histone-lysine N-methyltransferase mes-4): involved in, IMP (occurs in primordial germ cell) PMID:30929290
- mrg-1 (Mortality factor related protein 1): involved in, IMP (occurs in primordial germ cell) PMID:30929290
- prg-1 (Piwi-like protein 1): involved in, IEA

Genes annotated directly: involved in, IBA (48):
- baz-2 (Bromodomain adjacent to zinc finger domain protein 2)
- btf-1 (BTAF (TBP-associated factor) homolog)
- cec-1 (Chromo domain-containing protein cec-1)
- cec-3 (Chromo domain-containing protein cec-3)
- cec-6 (Chromo domain-containing protein)
- csb-1 (DNA repair and recombination protein RAD54-like)
- hda-1 (Histone deacetylase 1)
- hda-2 (Putative histone deacetylase 2)
- hda-3 (Histone deacetylase)
- his-12 (Histone H2A)
- his-16 (Histone H2A)
- his-19 (Histone H2A)
- his-21 (Histone H2A)
- his-3 (Histone H2A)
- his-30 (Histone H2A)
- his-33 (Histone H2A)
- his-35 (Histone H2A)
- his-43 (Histone H2A)
- his-47 (Histone H2A)
- his-51 (Histone H2A)
- his-53 (Histone H2A)
- his-57 (Histone H2A)
- his-61 (Histone H2A)
- his-65 (Histone H2A)
- his-68 (Histone H2A)
- his-7 (Histone H2A)
- hpl-1 (Chromobox protein homolog hpl-1)
- htas-1 (Histone H2A)
- htz-1 (Histone H2A.V)
- ifa-1 (Intermediate filament protein A;Intermediate filament protein ifa-1)
- ifa-3 (Intermediate filament protein ifa-3)
- ifa-4 (Intermediate filament protein ifa-4)
- ifb-1 (Intermediate filament protein ifb-1)
- ifb-2 (Intermediate filament protein ifb-2)
- ifc-1 (Intermediate filament protein ifc-1)
- ifc-2 (IF rod domain-containing protein;Intermediate Filament, C;Intermediate filament protein ifc-2)
- ifd-1 (Intermediate filament protein ifd-1)
- ifd-2 (Intermediate filament protein ifd-2)
- ifp-1 (Intermediate filament protein ifp-1)
- isw-1 (Chromatin-remodeling complex ATPase chain isw-1)
- lmn-1 (Lamin-1)
- mes-2 (Histone-lysine N-methyltransferase mes-2)
- mes-6 (Polycomb protein mes-6)
- mua-6 (Intermediate filament protein ifa-2)
- pqn-15 (Prion-like-(Q/N-rich)-domain-bearing protein)
- set-1 (Histone-lysine N-methyltransferase set-1;SET domain-containing protein)
- smrd-1 (SWI/SNF-related matrix-associated actin-dependent regulator of chromatin subfamily A containing DEAD/H box 1 homolog)
- swsn-4 (SWI/SNF chromatin remodeling complex core catalytic subunit swsn-4)

Further genes annotated to more specific terms (18):
- D1053.2 (Histone-lysine N-methyltransferase, H3 lysine-79 specific)
- dot-1.1 (Histone-lysine N-methyltransferase, H3 lysine-79 specific)
- dot-1.2 (Histone-lysine N-methyltransferase, H3 lysine-79 specific)
- dot-1.3 (Histone-lysine N-methyltransferase, H3 lysine-79 specific)
- dot-1.4 (Histone-lysine N-methyltransferase, H3 lysine-79 specific)
- dot-1.5 (Histone-lysine N-methyltransferase, H3 lysine-79 specific)
- hat-1 (Histone acetyltransferase type B catalytic subunit)
- mbd-2 (Methyl-CpG binding protein 2/3 C-terminal domain-containing protein)
- nrde-2 (Nuclear exosome regulator NRDE2)
- rde-1 (Piwi domain-containing protein)
- rrf-3 (RNA-directed RNA polymerase)
- rrp-8 (Ribosomal RNA-processing protein 8)
- sir-2.1 (NAD-dependent protein deacetylase sir-2.1)
- sosi-1 (DNA2/NAM7 helicase helicase domain-containing protein)
- tdrd-3 (Survival of motor neuron-related-splicing factor 30;Tudor domain-containing protein)
- wago-4 (Argonaute protein wago-4)
- Y75B8A.31 (FAM172 family protein homolog Y75B8A.31)
- znfx-1 (NFX1-type zinc finger-containing protein 1 homolog)

Identifier: GO:0031507
Synonyms: chromatin silencing; chromatin-mediated silencing; establishment of heterochromatin architecture; heterochromatin assembly
Parent terms: is a cellular component assembly; is a negative regulation of gene expression, epigenetic; is a heterochromatin organization
Child terms with annotated genes: regulatory ncRNA-mediated heterochromatin formation (8); facultative heterochromatin formation (1); constitutive heterochromatin formation (9)
